Set: PMC3280254-pone.0031015.s019.txt--CAMK2A CAMK2A
Species: Homo sapiens
Database: Enrichr library Rummagene kinases
Study: PMC3280254
Set type: gene sets mined from supplementary tables of open-access papers
Resource: https://rummagene.com/

Genes (248):
AAK1, ABL1, ABL2, ACOX3, ACTB, ACTN4, ACVR1, ACVR1B, ACVR2B, ADAM28, ADCK1, ADK, AFF4, AHRR, AKT1, ALDOA, ALPK3, ANAPC5, ANAPC7, ANP32A, ANP32CP, ANXA1, AP2A1, AP2B1, AP2M1,
ARAF, ATAD3A, ATAD3B, ATAD3C, ATF2, ATM, ATP5F1A, ATP5F1B, ATP5F1C, ATR, AURKA, AURKB, AZI2, BCR, BMP2K, BMPR1A, BRAF, BRD3, BTK, C2CD5, CAD, CALM1, CALM3, CAMK2A, CAMK2B,
CAMK2D, CAMK2G, CAMKK2, CAT, CCNH, CDC42BPA, CDK12, CDK13, CDK2, CDK3, CDK5, CDK7, CDK9, CDKN1A, CLK1, COQ8A, CREB1, CSK, CSNK1A1, CSNK1D, CSNK1E, CSNK1G1, CSNK1G2, CSNK1G3, CSNK2A1,
CSNK2A2, CSNK2A3, CSNK2B, DCK, DCTPP1, DDR1, DNM1, DOK1, DOK2, EGFR, EIF2AK1, EIF2AK4, EIF3J, EPHA2, EPHA5, EPHA7, EPHB1, EPHB2, EPHB3, EPHB4, ERBB2, EWSR1, FER, FES, FGFR1,
FGR, FYN, G3BP1, GAK, GAPVD1, GFPT1, GRAMD1A, GRB2, GSK3A, GSK3B, HCK, HIPK1, HRAS, HRNR, HSP90AB1, HSP90AB3P, IGF1R, IKBKE, INPPL1, INSR, JAK1, JAK2, KIT, LCK, LIMK1,
LIMK2, LSM14A, LYN, MAP2, MAP2K2, MAP3K11, MAP3K2, MAP3K3, MAP4K2, MAP4K5, MAPK1, MAPK14, MAPK15, MAPK3, MAPK6, MAPT, MARK1, MARK2, MARK3, MARK4, MELK, MLLT1, MNAT1, MYOC, NCF2,
NCK1, NCK2, NEK11, NEK9, NLK, NQO2, NTRK1, PAK4, PDE4A, PDHA1, PDPK1, PDPK2P, PHKG2, PIK3C2A, PIK3R1, PIP4K2C, PKMYT1, PKN1, PKN3, PLK1, PLK4, PRKAA1, PRKAA2, PRKAB1, PRKAB2,
PRKACB, PRKCA, PRKCB, PRKCD, PRKCG, PRKCQ, PRKD2, PRKDC, PRKG1, PSMA3, PTK2B, PTK6, PTPN18, PTPRC, RAB3C, RAB4A, RAB5A, RAB8A, RAC1, RIMS2, RIN1, RIPK2, ROCK2, RPH3AL, RPS6KA2,
RPS6KA3, RPS6KA4, RPS6KA6, SACK1A, SEC16A, SFN, SHC1, SIK2, SLK, SMURF1, SPEG, SRC, SRI, SRRM2, SSB, STK16, STX4, SYK, TAOK1, TAOK3, TBK1, TBKBP1, TEC, TESK2, TGFBR1,
TMEM94, TMX1, TNFRSF14, TNIK, TNK1, TNK2, TPTEP2-CSNK1E, TRIM28, TTN, TYK2, ULK3, VASP, VCL, VIM, WASL, WEE1, YES1, YWHAB, YWHAE, YWHAG, YWHAH, YWHAQ, YWHAZ
